ZNF425 (zinc finger protein 425)
Homo sapiens, ChEA3 tissue library, fibroblast

Content: genes co-expressed with the factor in samples of this tissue

Co-expressed genes (300):
RP11-37O16.8, YWHAEP4, EIF4A1P12, FAM90A25P, MTND1P36, RP11-439K3.4, ZBTB8OSP1, FAM90A26, SDHDP2, RBM17P4, RAP1BP2, RP1-69E11.3, PDZPH1P, RP11-727A23.8, NEFH, PIRT, RP1-21O18.3, RP11-762H8.2, LDHAP2, SLC25A35, CFHR4, ATP5PDP4, NEK3, LPO, GNB3,
RP11-749H20.3, HMGB1P28, ZNF197, RP11-480I12.2, CYP2W1, MAP4K2, NEFHP1, TXLNGY, AC024082.4, ZNF90P1, C17orf78, RAB11FIP1P1, TENT4B, SLC35G6, HYAL4, THAP12P2, LLPHP1, GP6, RP11-64K10.1, SLC52A3, BSND, HSD17B3, FAM90A2P, CR1, TTC21A,
ZNF169, CLEC4C, SIGLEC16, TRPV1, INA, CD79B, ZNF843, PCDHA13, RPL23AP34, MSANTD1, LHFPL5, RASSF6, ACAD10, VN1R84P, TIMM8BP2, CARNS1, IL12RB1, TBC1D27P, NPC1L1, SMIM5, IDH3G, NOS2P3, RBBP4P1, SLC16A12, RP11-606M12.1,
LILRB1, VAV1, R3HDM1, ZNF800, CTD-2547L16.3, CYP2B7P, TRPV3, FAM106A, HMGN2P40, SYF2P1, AC105339.1, AC133965.1, C2CD3, PRSS40A, CTB-134H23.3, PRR19, PSPN, TMEM169, OPRD1, FAM74A4, RPS5P2, INGX, C2orf81, SH2D6, PRRG4,
RP11-362F19.2, AGXT, GRAMD2A, PARD6G, SPRN, SFTPB, RP11-439I14.1, ABHD1, MYO1F, KLRC1, LBHD1, TMC7, CHP1, RP11-307A17.2, FPR2, ARHGDIG, RP11-195C7.2, SRD5A1, AGMO, RPL23AP23, RP11-339B9.1, FAM133B, RP11-271K11.6, RP11-317F20.2, SERPINA10,
CLLU1, MRPL49, FBXO6, DNAJB7, RP11-551L14.4, DNAAF1, EFCAB6, MDS2, SLC22A11, SPTB, CNBD2, PLA2G4E, FCRL2, ARID5B, SIDT1, FAM227A, RP11-155G15.3, CLEC7A, RP11-266I3.1, ACADSB, RP3-455J7.3, RP11-162D9.1, KANK3, CLEC4E, ANKRD20A3P,
TAS2R4, NLRP12, ATP1A4, RP11-112N23.1, CFAP221, SLC14A2, VWA5B1, FAM90A11, TMEM35B, ZNF846, RP1-217P22.2, PTPN7, RP11-18B3.2, RP4-654H19.2, ARL11, RPL26P34, LYG1, PLA2G2D, NYAP2, RP11-436J20.1, KCNE3, ZDHHC8BP, AL132640.1, COL20A1, RPL7P13,
NPM1P12, TRAPPC3L, CEACAM22P, ADAD2, RP11-32P22.1, AP4B1, SOX7, FRMPD3, PAN3, RPL37P2, RP11-378G13.2, KLHL28, APOBEC3G, IL23R, DTWD2, AL365202.1, DMBT1L1, TASL, USP9YP13, RPL7P12, RNF223, ANKRD45, DUXAP7, CIMIP5, PLEKHH2,
SEC63P1, DIRAS2, SEC14L4, ANKRD42, ZC3H12D, IYD, UGT2B15, FCSK, AC007327.6, RP11-15J10.8, RP11-190A12.7, UBE2D3P3, IFT38, RP3-354N19.3, RP11-613F7.1, SLIRP-OT1, CCDC60, DEMA1, SPCS2P4, PSME2P2, SMPD3, SLC25A30, CFP, TRPM6, MYCBPAP,
ANKLE1, NACAD, AEBP2, LGALS4, ZNF486, AC008850.3, RPL4P6, PRSS55, TMEM150B, RAP2B, ZSWIM7, RP11-203I2.2, RP11-270M14.1, MRPS36P1, RP11-848P1.9, PIWIL1, TEX13D, ARPC3P1, IQCF3, FGF22, PBOV1, CYP4F8, SCART1, COA1, RPL3P6,
MCTP1, XRN1, AC107983.4, RP11-9D8.1, RP11-111F16.2, RPS3AP14, ACER1, MTND4P26, RP11-56B16.2, STMND1, AGAP5, BECN1, RP11-466F5.6, RP11-611O2.3, RP11-123C5.5, SMPD4P1, SLC51A, CCDC88B, PUS10, CTD-2200P10.1, TCF23, ZNF702P, GTPBP3, RAP2C, SLC30A2,
GPR141, RP3-499B10.3, HNRNPA1P21, TTLL10, EPS15P1, CFAP107, FUT6, PPIAP23, CLEC4M, CRIP2, CFAP97D1, ONECUT3, DPYSL2, PINLYP, RPL21P129, RPS7P14, ICOSLG, SLC47A1, RPS23P8, AL353898.1, P2RX7, KCNJ5, VWCE, TOB1, ASZ1
